# single-stranded telomeric DNA binding

Organism: Canis lupus familiaris
Source: Gene Ontology annotations
Aspect: molecular function
Evidence codes: IBA biological aspect of ancestor; IEA electronic annotation

Binding to single-stranded telomere-associated DNA.

Genes annotated directly (4):
- RAD50 (RAD50 double strand break repair protein): enables, IBA; IEA
- STN1 (STN1 subunit of CST complex): enables, IEA
- POT1 (protection of telomeres 1): enables, IEA
- HNRNPA2B1 (heterogeneous nuclear ribonucleoprotein A2/B1): enables, IBA; IEA

Further genes annotated to more specific terms (4):
NABP2, TERF2, TERF2IP, TERF1

Identifier: GO:0043047
Synonyms: telomeric ssDNA binding
Parent terms: is a telomeric repeat DNA binding; is a sequence-specific single stranded DNA binding
Child terms with annotated genes: G-rich strand telomeric DNA binding (5)
